Kinase: AXL (AXL receptor tyrosine kinase)
Species: Homo sapiens
Database: KEA3, prePPI library
Content: binding partners predicted by PrePPI

Interacting proteins (351):
ABI1, ABI3, ABL1, ABL2, ACVR1, ACVRL1, ADAM10, ADM, ADRB2, AFAP1L2, AKT1, AKT2, AKT3, ALK, ANKK1, ANXA3, APOA2, APP, AR, ARAF, ATG16L1, ATM, AURKA, AXL, BCAR1,
BCL2, BLK, BMP2K, BMPR2, BMX, BRAF, BTK, CAMK1, CAMK2A, CAV1, CBL, CCL2, CCN2, CCNA2, CCNB1, CCND1, CCND3, CCNE1, CCNF, CD8A, CDK1, CDK2, CDK4, CDK5, CDK5R1,
CDK6, CDK9, CDKN1A, CDKN2B, CEBPA, CHST3, CLIP3, CLNK, COL1A1, CSF1R, CSK, CSNK1E, CSNK2A1, CSNK2A3, CTNNB1, DDR1, DDR2, DMPK, DOCK2, DOCK3, DOCK4, DOK1, DOK2, DOK4, EGFR,
EIF2AK2, EIF2AK4, EIF4A1, ELAVL1, EP300, EPHA1, EPHA10, EPHA2, EPHA3, EPHA4, EPHA5, EPHA6, EPHA7, EPHA8, EPHB1, EPHB2, EPHB3, EPHB4, EPHB6, EPS8, ERBB2, ERBB3, ERBB4, ERRFI1, F3,
F7, FBXO25, FER, FES, FGFR1, FGFR2, FGFR3, FGFR4, FGR, FLNA, FLT1, FLT3, FLT4, FN1, FOSL1, FRK, FYN, GAS6, GJA1, GNAI2, GRB10, GRB14, GRB2, GRB7, GRK2,
GRK5, GRK7, GSK3A, GSK3B, GSN, GUCY2D, HCK, HCLS1, HDAC6, HGF, HSP90AA1, HSP90AB1, HSPA5, IGF1R, IGF2R, IL15RA, IL2RG, ILK, INPPL1, INSR, INSRR, IRAK1, IRAK3, IRS1, IRS2,
ITGA5, ITGB2, ITGB3, ITK, JAK1, JAK2, JAK3, KDM6B, KDR, KIT, KLK8, LAMB1, LAMB2, LATS2, LCK, LCP2, LDHA, LIF, LIFR, LIMK1, LMTK1, LMTK2, LMTK3, LRRK1, LRRK2,
LTK, LYN, MAP1B, MAP1LC3A, MAP2K7, MAP3K10, MAP3K11, MAP3K14, MAP3K20, MAP3K3, MAP3K4, MAP3K5, MAP3K7, MAP4K4, MAPK3, MAPK6, MAPK8IP1, MAPK8IP2, MAPKAPK2, MAST2, MAST4, MATK, MERTK, MET, MINK1,
MLKL, MOS, MTOR, MUSK, MYLK, MYO1E, NBR1, NCK1, NCK2, NEDD4, NOTCH1, NOTCH2, NOTCH3, NR0B2, NRP1, NTRK1, NTRK2, NTRK3, NUAK1, NUAK2, PAK1, PAK2, PDGFRA, PDGFRB, PDPK1,
PFKFB1, PHKG2, PIK3R1, PIK3R2, PIK3R3, PKDCC, PLAU, PLAUR, PLCG1, PLK1, PLK2, PLS3, POMK, PPARG, PRKAA1, PRKACA, PRKACB, PRKCA, PRKCD, PRKCQ, PRKCZ, PRKD1, PTK2, PTK2B, PTK6,
PTPN1, PTPN11, PTPN2, PTPRE, PTPRG, PTPRU, PXN, RAF1, RANBP9, RARA, RELA, RET, RIN1, RIN2, RIN3, RIPK1, ROR1, ROR2, ROS1, RPS6KA2, RPS6KA3, RPS6KA4, RPS6KB1, RTN4, RXRA,
RYK, SERPINE1, SGK1, SH2B2, SH2D1B, SH2D2A, SH2D6, SH2D7, SH3KBP1, SH3PXD2A, SH3RF1, SH3RF3, SHC1, SHC3, SHE, SIRT1, SLA, SLA2, SOCS1, SOCS2, SOCS3, SOCS5, SOCS7, SORBS1, SORBS3,
SP100, SPP1, SQSTM1, SRC, SRMS, STAT1, STAT3, STAT5A, STAT5B, STK11, STK25, STUB1, SYK, TEC, TEK, TERF2, TEX14, TGFB1, TGFBR1, TGFBR2, TGM2, TIE1, TIMP3, TM4SF4, TNFRSF1A,
TNIK, TNK2, TNS2, TP53, TRAF6, TRIB3, TRIM28, TXK, TYK2, TYRO3, UCN3, UHMK1, ULK2, VCAM1, VCAN, VDR, VEGFA, VEGFC, YBX3, YES1, YWHAB, YWHAE, YWHAG, YWHAH, YWHAZ,
ZAP70
